Disease: long QT syndrome 9
Species: Rattus norvegicus
Database: Rat Genome Database disease ontology annotations
Description: A long QT syndrome that has material basis in mutation of the CAV3 gene on chromosome 3p25.3.
Identifier: DOID:0110650
Synonyms: Long Qt Syndrome 2-9; LQT9
Parent terms: is a autosomal dominant disease; is a digenic disease; is a long QT syndrome
Evidence codes: ISO sequence orthology

Genes annotated directly (1):
- Cav3 (caveolin 3): ISO from CTD; ISO from OMIM; ISO from ClinVar PMID:25741868
